Organism: Mus musculus
Source: miEAA, GO Annotations indirect mature

microRNAs (18):
- mmu-miR-124-3p
- mmu-miR-132-3p
- mmu-miR-17-5p
- mmu-miR-20a-5p
- mmu-miR-26a-5p
- mmu-miR-3087-3p
- mmu-miR-329-3p
- mmu-miR-335-3p
- mmu-miR-340-5p
- mmu-miR-344d-3p
- mmu-miR-344e-3p
- mmu-miR-3470b
- mmu-miR-3471
- mmu-miR-362-3p
- mmu-miR-410-3p
- mmu-miR-590-3p
- mmu-miR-712-5p
- mmu-miR-9-5p

microRNA set: acetyltransferase activity (GO:0016407)
